Gene set: PMC8432961-Table 1.doc-1-ABL1 ABL1
Species: Homo sapiens
Database: Enrichr library Rummagene kinases
Study: PMC8432961
Set type: gene sets mined from supplementary tables of open-access papers
Resource: https://rummagene.com/

Genes (43):
- ALK (ALK receptor tyrosine kinase)
- HLF (HLF transcription factor, PAR bZIP family member)
- MAF (MAF bZIP transcription factor)
- FANCA (FA complementation group A)
- DICER1 (dicer 1, ribonuclease III)
- MN1 (MN1 proto-oncogene, transcriptional regulator)
- SDHA (succinate dehydrogenase complex flavoprotein subunit A)
- BCL2 (BCL2 apoptosis regulator)
- PAK3 (p21 (RAC1) activated kinase 3)
- ATRX (ATRX chromatin remodeler)
- MITF (melanocyte inducing transcription factor)
- CREB1 (cAMP responsive element binding protein 1)
- JAK2 (Janus kinase 2)
- BUB1B (BUB1 mitotic checkpoint serine/threonine kinase B)
- STK11 (serine/threonine kinase 11)
- PLEKHG5 (pleckstrin homology and RhoGEF domain containing G5)
- IGF2 (insulin like growth factor 2)
- ERCC5 (ERCC excision repair 5, endonuclease)
- CYP2D7 (cytochrome P450 family 2 subfamily D member 7 (gene/pseudogene))
- BLM (BLM RecQ like helicase)
- PIK3CA (phosphatidylinositol-4,5-bisphosphate 3-kinase catalytic subunit alpha)
- EPHB1 (EPH receptor B1)
- MAPK1 (mitogen-activated protein kinase 1)
- FGFR4 (fibroblast growth factor receptor 4)
- UGT1A1 (UDP glucuronosyltransferase family 1 member A1)
- NOTCH2 (notch receptor 2)
- CDKN2B (cyclin dependent kinase inhibitor 2B)
- PBRM1 (polybromo 1)
- IRF4 (interferon regulatory factor 4)
- XRCC2 (X-ray repair cross complementing 2)
- CYP2D6 (cytochrome P450 family 2 subfamily D member 6 (gene/pseudogene))
- GATA3 (GATA binding protein 3)
- MYB (MYB proto-oncogene, transcription factor)
- CDKN2A (cyclin dependent kinase inhibitor 2A)
- RNASEL (ribonuclease L)
- TP53 (tumor protein p53)
- TGFBR2 (transforming growth factor beta receptor 2)
- FN1 (fibronectin 1)
- CDH1 (cadherin 1)
- PRKDC (protein kinase, DNA-activated, catalytic subunit)
- NCOA4 (nuclear receptor coactivator 4)
- KLF6 (KLF transcription factor 6)
- SMAD4 (SMAD family member 4)
